Organism: Mus musculus
Source: Rat Genome Database disease ontology annotations
Evidence codes: IMP mutant phenotype; ISO sequence orthology

Genes annotated directly (6):
- Atp7a (ATPase, copper transporting, alpha polypeptide): ISO from ClinVar PMID:18414213
- Gnaq (guanine nucleotide binding protein, alpha q polypeptide): ISO from ClinVar PMID:23656586
- Ryr1 (ryanodine receptor 1, skeletal muscle): ISO from ClinVar PMID:25741868
- Stat1 (signal transducer and activator of transcription 1): ISO from ClinVar PMID:21714643
- Muc1 (mucin 1, transmembrane): IMP PMID:10359313
- Snrnp200 (small nuclear ribonucleoprotein 200 (U5)): ISO from ClinVar

Further genes annotated to more specific terms (1):
Il1rn

Disease: blepharitis
An eyelid disease that is characterized by often chronic inflammation of the eyelid, generally the part where eyelashes grow.
Identifier: DOID:9423
Synonyms: blepharitides
Parent terms: is a eyelid disease
Child terms with annotated genes: Meibomian Gland Dysfunction (1); meibomian cyst (1)
